Organism: Sus scrofa
Source: Gene Ontology annotations
Aspect: biological process
Evidence codes: IEA electronic annotation

Genes annotated directly (1):
- ABCA2 (ATP binding cassette subfamily A member 2): involved in, IEA

Further genes annotated to more specific terms (1):
- SPHK1 (sphingosine kinase 1)

GO term: negative regulation of sphingolipid biosynthetic process
Any process that decreases the rate, frequency or extent of sphingolipid biosynthesis. Sphingolipid biosynthesis is the chemical reactions and pathways resulting in the formation of sphingolipids, any of a class of lipids containing the long-chain amine diol sphingosine or a closely related base (a sphingoid).
Identifier: GO:0090155
Parent terms: is a negative regulation of lipid biosynthetic process; is a regulation of sphingolipid biosynthetic process
Regulates: negatively regulates sphingolipid biosynthetic process
Child terms with annotated genes: negative regulation of ceramide biosynthetic process (1)
